NRF1 (nuclear respiratory factor 1)
Homo sapiens, ChEA3 tissue library, endocrine glands

Content: genes co-expressed with the factor in samples of this tissue

Co-expressed genes (300):
TRMT11, ZKSCAN8, ASTE1, NCK1, GS1-124K5.12, ZBTB34, SKP1P1, CMTR2, TAF9B, CTA-246H3.11, MKRN2, TRIT1, LTN1, PTCD3, TTC21A, E2F3, ACTG1P3, RP11-754I20.3, HPRT1, ZNF202, ZBTB1, SPDYE16, NBPF14, NFRKB, SLC15A4,
RP11-545M17.3, ZNF627, TBX19, TUT7, SRP54, SH3GL1P3, PAXBP1, STAG3, PGK2, TAS2R46, SEC61A2, ARL13B, ZNF407, ZNF700, GNRH1, PRPF39, RBM33, RP11-467H10.1, HOXA1, EXOG, HMOX1, CYP2T1P, BARD1, RPL7P27, ATP5PDP4,
TPST1, ZNF12, CBLL1, MROH9, M6PR, POLR3F, DNAJC9, RCHY1, FOXJ3, ZNF451, SNRPCP4, RP11-321N4.5, GORAB, MIS18BP1, NFYA, USPL1, RPL21P44, ZNF75D, ZRSR2P1, PRP4K, RP11-295P9.2, POU3F2, NECAP2, TMA16P1, RP11-77K12.1,
PRPS1P2, MYNN, FANCL, ABCA11P, RP11-39C10.1, FANCB, RECQL, ARL8B, ZNF138, SF3B1, FUBP1, LAP3P2, AC069154.4, RP11-417L14.1, DDX18P1, DNAJC8, CTDP1, LSM12P1, GPHRA, AFTPH, DZIP1L, ZNF77, PPAT, NACAP8, CCSAP,
CARD16, CTBS, NSD2, RPL7L1P3, UVRAG, ANKHD1, PACRGL, PWWP2A, BORA, CYB5D1, CTA-313A17.3, RP4-756H11.5, RP11-814E24.3, A4GNT, GOSR2, SEC24B, SETDB1, EML4, FANCM, NTAN1P2, SART3, CTD-2370N5.3, HSPE1P27, RP11-20L24.1, PPRC1,
IKZF5, DRG2, C1GALT1, ZNF654, ZDHHC11, ZCCHC8, BBS10, FABP5P3, ABHD17B, HACL1, RP1-121G13.3, QRICH1, TMEM222, PLCD4, USP36, TRIM3, CPSF6, TOPORS, NUDT16L2P, DUSP12, REST, RUBCNL, CTD-3018O17.6, ZBTB9, RP11-188C12.2,
FERRY3, SYNJ1, RP11-82O19.2, FMR1, ZNF184, MARCHF1, PFDN4, SIGLEC9, PEPD, XRCC3, TCAIM, PRKAG2, RP5-1009N12.1, HNRNPCP7, EPC2, THOC1, AKIRIN2, ZNF484, TET1, SLF1, CHADL, CHD1, CXCR2P1, ELMO2, WDR75,
RP5-882O7.4, CUL2, MFSD1, MAPRE1, CHD8, CYP2A6, RRN3, CHAC2, ZNF146, GPR84, RPS6P16, ZNF136, RP11-392A14.9, ZSCAN21, AC074141.1, ZNF394, TMA16P2, SLC7A6OS, CELF1, AC027612.3, ANKHD1-EIF4EBP3, PHF8, GAB3, CNTRL, ADGRE4P,
CD200R1, TKTL1, DDX47, EIF4EP1, RNF138, PHB1P19, AC015688.3, ZNF441, TRAPPC13, CCNG2, RBMXL2, PABPC1P8, SYF2P2, PRSS46P, WDR20, PATL2, VIM2P, MIA-RAB4B, SEPTIN7P6, ARHGEF7, UBE2V2P2, HAGHL, TWSG1, PHF2, AL136097.1,
PP2D1, RNFT1P3, SMG7, IFI16, NXT1, NUP153, RP11-466C23.5, CIR1P2, RP5-1174J21.2, DCAF15, CRYBB1, ABHD3, CCDC112, ZNF625-ZNF20, RPL7P48, RP13-104F24.3, NFKBIE, CALHM1, RLF, AP000866.1, GPD2, QSOX2, HNRNPK, FGL1, CTC-458A3.1,
HDAC3, LGALS9B, ATXN7, OSER1, KPNA2, ST6GALNAC4P1, C3orf38, ZNF787, AGFG1, RHOA, BAG4, RAD18, DCLRE1CP1, TASL, HECTD2, TMIGD3, JAML, EEPD1, RP11-501C14.7, RP11-439E19.6, R3HCC1L, MTND6P7, VEZF1, CD164, NEK3,
PWP2, IFRD1, AC005017.2, RAE1, GLRA2, KMT5A, VCF1, RP11-1319K7.1, RP11-195E2.2, YWHAZ, DHX16, GABRA6, RHOXF1, ZNF644, DDX46, GPBAR1, ZBTB49, PPP2CA, DEF6, GLULP3, RP11-152C15.1, ARHGAP25, CWF19L2, ZNF695, RP11-139K1.2
